positive regulation of blood-brain barrier permeability
Gallus gallus, Gene Ontology annotations

Any process that increases blood-brain barrier permeability, the quality of the blood-brain barrier that allows for a controlled passage of substances (e.g. macromolecules, small molecules, ions) into and out of the brain.

Identifier: GO:1905605
Synonyms: positive regulation of BBB permeability; positive regulation of blood/brain barrier permeability; up-regulation of BBB permeability; up-regulation of blood-brain barrier permeability; up-regulation of blood/brain barrier permeability; upregulation of BBB permeability
Parent terms: is a positive regulation of vascular permeability; is a regulation of blood-brain barrier permeability
Aspect: biological process
Evidence codes: IBA biological aspect of ancestor; IEA electronic annotation

Genes annotated directly (3):
- TJP1 (tight junction protein 1): involved in, IBA
- TJP3 (tight junction protein 3): involved in, IBA
- TJP2 (tight junction protein 2): involved in, IBA; IEA
